Organism: Sus scrofa
Source: Gene Ontology annotations
Aspect: biological process
Evidence codes: IEA electronic annotation; ISS sequence or structural similarity

Genes annotated directly (3):
- STAT5B (signal transducer and activator of transcription 5B): involved in, ISS
- ANXA1 (annexin A1): involved in, IEA; ISS
- STAT5A (signal transducer and activator of transcription 5A): involved in, ISS

Genes annotated directly: involved in, IEA (15):
CARD11, CCR2, CD28, CLEC7A, IL1A, IRF4, MALT1, PDE4B, PLCG2, PRKD2, PTPRC, SPTBN1, STOML2, TRAF2, TRAF6

GO term: positive regulation of interleukin-2 production
Any process that activates or increases the frequency, rate, or extent of interleukin-2 production.
Identifier: GO:0032743
Synonyms: positive regulation of IL-2 production; up regulation of interleukin-2 production; up-regulation of interleukin-2 production; upregulation of interleukin-2 production
Parent terms: is a positive regulation of cytokine production; is a regulation of interleukin-2 production
Regulates: positively regulates interleukin-2 production
